Cell type: Progenitor cell, Embryo
Species: Mus musculus
Database: CellMarker 2.0
Cell Ontology: CL:0011026
Papers: Identification of Embryonic Neural Plate Border Stem Cells and Their Generation by Direct Reprogramming from Adult Human Blood Cells. Cell stem cell 2019 (PMID 30581079) | CYCLIN-B1/2 and -D2 act in opposition to coordinate cortical progenitor self-renewal and lineage commitment. Nature communications 2020 (PMID 32518258)
Tissue: Embryo
Condition: normal

Marker genes (4):
- Hes5 (hes family bHLH transcription factor 5): experiment (PMID 30581079)
- Lin28a (lin-28 homolog A): reported as Lin28; experiment (PMID 30581079)
- Sox1 (SRY (sex determining region Y)-box 1): experiment (PMID 30581079)
- Sox2 (SRY (sex determining region Y)-box 2): experiment (PMID 32518258)
